# 4-amino-4-deoxychorismate lyase activity

Organism: Arabidopsis thaliana
Source: Gene Ontology annotations
Aspect: molecular function
Evidence codes: EXP inferred from experiment; IEA electronic annotation

Catalysis of the reaction: 4-amino-4-deoxychorismate = 4-aminobenzoate + H+ + pyruvate.

Genes annotated directly (1):
- ADCL (D-aminoacid aminotransferase-like PLP-dependent enzymes superfamily protein): enables, EXP PMID:15500462; IEA

Identifier: GO:0008696
Synonyms: aminodeoxychorismate lyase activity
Parent terms: is a oxo-acid-lyase activity
